# Increased Leukocyte Cell Number (MP:0000218)

Organism: Mus musculus
Source: Enrichr library KOMP2 Mouse Phenotypes 2022
Set type: genes associated with a phenotype
Resource: https://www.mousephenotype.org/

Genes (178):
Dll1, Scarb2, Col1a2, Dnajc2, Ociad1, Mapkapk2, Dytn, Apoc4, Bnc1, Usp15, Pld4, Abcb4, Znhit2, Scml4, Baz2b, Mical3, Slc29a3, Becn1, Fam163a, Cpe, Wbp2, Plekhm2, Ceacam5, Cd300c, Fbxo15,
Tifab, Bcl2l11, Col4a5, Hbp1, Fbxl19, Foxj3, Cxcr4, Fndc3a, Lhcgr, Phip, Rnf10, Ggps1, Ccdc40, Ccnt1, Cyba, Usp4, Ap4m1, Nedd4, Tomm20, Stim1, Cog6, Setd3, Atp6v1c1, Lhx5, Atp11a,
Adcy1, Alg13, Kash5, Ttc28, Card11, Uhrf2, Alg1, Cd96, Cxcl13, Cnppd1, Dync1i2, Trim46, Clpp, Retreg2, Lamp1, Vsig10, Csnk1g1, Tmco1, Fam193a, Insyn2b, Nfkb1, Arpc4, Zmym2, Fbp2, Ube2b,
Cotl1, Cgref1, Kctd1, Lss, Yipf1, Fbf1, Vcf1, Ampd3, Dbn1, Gmds, Naa16, Ccdc127, Epg5, Nek9, Ric8b, Chrna9, Zfp36, Sbno1, Sytl1, Clock, Mpped2, Ptprd, Mrps22, Camsap3, Atp8b1,
Mamld1, Tuba8, Rreb1, Tst, Hbs1l, Ddx23, Ube2i, Ssh2, Wdr81, Snx8, Lpin3, Ewsr1, Ube3c, Pdxp, Uros, Cxcr2, Uqcrb, Hnrnpr, Atp13a3, Ryk, Cd28, Aicda, Usp21, Slc13a5, Bbs5,
Fbxo38, Swt1, Cystm1, Tcf7l1, Slc38a2, Pepd, Tmem100, Dusp3, Dennd5b, Bex2, Tbkbp1, Mcidas, Herc1, Arpc1b, Secisbp2, Sun1, Nbeal2, Arpc2, Cyp7a1, Arhgap26, Tmprss15, Zswim1, Dop1b, Elmo1, Cpa1,
Tex261, Ascl4, Spg11, Tent5a, Prkd1, Ralb, Jmjd4, Dtnbp1, Ywhaz, Msh5, Cep68, Gtsf1l, Stk38, Stat1, Sec16b, Cyb5d1, Apbb1ip, Ankrd52, Snx13, Nfya, Ppp2r2b, Tnfrsf1a, Eid2b, Fzd1, Iqgap1,
Usp32, Lta, Sspn
